cellular response to peptide hormone stimulus (GO:0071375)
Caenorhabditis elegans, WormEnrichr library Coexpression Predicted GO Biological Process 2018

Set type: genes predicted for the term from their co-expression with genes already linked to it

Genes (192):
aat-5, acl-14, acl-9, air-1, arl-8, arx-2, atg-13, atg-18, atp-3, atp-5, bath-44, bckd-1A, blos-4, bre-3, C01A2.4, C04B4.2, C18B12.4, C18B2.4, C34C12.8, C36A4.4, cab-1, camt-1, ccz-1, cdc-42, cdka-1,
cha-1, cki-2, ckr-2, cks-1, cle-1, clp-4, cmd-1, cni-1, cpna-4, ctns-1, cutc-1, cwp-5, cyb-2.1, cyb-2.2, cyp-33C7, daf-5, dbt-1, dhfr-1, dlc-1, dop-2, drap-1, dsbn-1, dvc-1, dyn-1, eat-4,
egl-21, egl-3, egrh-1, emc-6, ensa-1, F01G4.6, F18H3.4, F21D12.3, F25B4.7, F25G6.8, F54C9.7, fat-3, fath-1, fbxl-1, flp-1, flp-18, frh-1, gar-2, glc-3, glr-3, gpcp-1, har-1, hif-1, him-14, hint-3,
his-74, hlh-11, hrdl-1, hxk-1, icd-1, ida-1, isp-1, klu-2, let-70, lgc-56, lgg-2, lig-4, lin-45, lite-1, mboa-2, mdh-2, mek-1, mgl-2, mpk-1, msi-1, mvk-1, ncx-4, nlp-14, nos-2, npr-3,
odr-10, olrn-1, oma-1, otub-1, pal-1, paqr-1, pas-1, pas-6, pbs-2, pbs-4, pde-3, pfn-1, pgk-1, phb-2, phip-1, pie-1, pigu-1, pkc-1, plin-1, pos-1, ppk-1, ppm-2, pqn-51, prdx-2, prx-14,
psd-1, ptl-1, pyp-1, rab-14, rab-3, rab-5, rab-6.1, rab-6.2, raga-1, ran-4, ric-7, rml-1, rnf-5, rpn-7, rpt-1, rpt-4, saeg-1, sao-1, sar-1, sax-1, sbt-1, scrm-1, sel-11, sgt-1, skr-1,
slc-36.5, sma-4, snap-1, snb-1, snpn-1, snt-3, snt-4, snx-1, sod-1, sod-4, spcs-2, sqv-3, srdf-3, sta-1, szy-2, T13F2.2, tax-6, tbc-8, tram-1, trk-1, trp-1, trp-2, ubc-13, ubc-20, ubc-21,
ubc-9, ulp-4, unc-108, unc-18, unc-57, unc-94, upp-1, vha-10, vha-14, vha-17, vps-29, vps-37, Y4C6B.2, Y57G11C.33, Y82E9BR.3, ZC266.1, zer-1
